Relations of Homo sapiens LOXL4 in curated interaction databases, through Pathway Commons

LOXL4 interacts with ABRAXAS2 (BioGRID) [PMID 33961781]; ANKHD1 (BioGRID) [PMID 33961781]; AP1M2 (BioGRID) [PMID 21163940]; APOE (IntAct/BioGRID) [PMID 21163940]; ARHGAP32 (BioGRID) [PMID 33961781]; ARHGEF5 (BioGRID) [PMID 33961781]; ATN1 (IntAct) [PMID 32814053]; ATXN2 (BioGRID) [PMID 33961781]; BABAM2 (BioGRID) [PMID 33961781]; BAG3 (BioGRID) [PMID 33961781]; BAG5 (BioGRID) [PMID 33961781]; BPIFA1 (BioGRID) [PMID 33961781]; CAD (BioGRID) [PMID 33961781]; CASP6 (IntAct) [PMID 32814053]; CCT2 (BioGRID) [PMID 33961781]; CCT3 (BioGRID) [PMID 33961781]; CCT4 (BioGRID) [PMID 33961781]; CCT5 (BioGRID) [PMID 33961781]; CCT6A (IntAct/BioGRID) [PMID 28514442, 33961781]; CCT6B (IntAct/BioGRID) [PMID 26186194, 28514442, 33961781]; CCT7 (BioGRID) [PMID 33961781]; CDC37 (IntAct/BioGRID) [PMID 21163940]; CEP192 (BioGRID) [PMID 33961781]; COL2A1 (HPRD) [PMID 11292829]; CRYAA (IntAct) [PMID 32814053].
LOXL4 interacts with CUL9 (BioGRID) [PMID 31343991]; DCAF10 (BioGRID) [PMID 33961781]; DCAF6 (BioGRID) [PMID 33961781]; DDA1 (BioGRID) [PMID 33961781]; DDX39A (BioGRID) [PMID 32393512]; DHX15 (IntAct) [PMID 29021621]; DNAJB4 (BioGRID) [PMID 33961781]; DNAJB6 (IntAct) [PMID 32814053]; DNAJB9 (BioGRID) [PMID 33961781]; ECSIT (IntAct/BioGRID) [PMID 21163940]; ESR1 (IntAct/BioGRID) [PMID 34591612]; EXOC6 (IntAct/BioGRID) [PMID 21163940]; EXPH5 (BioGRID) [PMID 33961781]; FAM83H (BioGRID) [PMID 33961781]; FGFR3 (IntAct) [PMID 32814053]; GRIN2C (IntAct) [PMID 32814053]; GRN (IntAct) [PMID 32814053]; GSN (IntAct) [PMID 32814053]; GTF3C5 (BioGRID) [PMID 33961781]; HAUS5 (BioGRID) [PMID 33961781]; HDAC3 (BioGRID) [PMID 33961781]; HELZ (BioGRID) [PMID 33961781]; HPS3 (BioGRID) [PMID 33961781]; HSPA1A (BioGRID) [PMID 33961781]; HSPA1B (BioGRID) [PMID 33961781].
LOXL4 interacts with HSPA2 (BioGRID) [PMID 33961781]; HSPA7 (BioGRID) [PMID 33961781]; HSPA8 (BioGRID) [PMID 33961781]; HSPB1 (IntAct) [PMID 32814053]; IFT122 (BioGRID) [PMID 33961781]; INS (BioGRID) [PMID 32457219]; KDM1A (IntAct/BioGRID) [PMID 23455924]; KIF1B (IntAct) [PMID 32814053]; KLF11 (IntAct) [PMID 32814053]; KLK6 (IntAct) [PMID 32814053]; LAMP2 (IntAct) [PMID 32814053]; LATS1 (BioGRID) [PMID 35941108]; LONP1 (IntAct/BioGRID) [PMID 21163940]; MAP7 (BioGRID) [PMID 33961781]; MAST1 (IntAct/BioGRID) [PMID 21163940]; MIB2 (BioGRID) [PMID 33961781]; MTDH (BioGRID) [PMID 22199357]; MTUS1 (BioGRID) [PMID 33961781]; NEDD1 (BioGRID) [PMID 33961781]; NUDCD1 (IntAct) [PMID 29021621]; OBI1 (BioGRID) [PMID 33961781]; OBSL1 (BioGRID) [PMID 31343991]; PIGR (BioGRID) [PMID 33961781]; POM121C (BioGRID) [PMID 33961781]; PPIA (BioGRID) [PMID 33961781].
LOXL4 interacts with PRAME (BioGRID) [PMID 33961781]; PRG2 (BioGRID) [PMID 33961781]; PRMT6 (IntAct/BioGRID) [PMID 23455924]; PUM1 (BioGRID) [PMID 33961781]; PUM2 (BioGRID) [PMID 33961781]; RAD23A (IntAct/BioGRID) [PMID 21163940]; RECQL4 (BioGRID) [PMID 33961781]; RICTOR (BioGRID) [PMID 33961781]; RIGI (BioGRID) [PMID 32513696]; RNF11 (IntAct) [PMID 32814053]; RNF31 (BioGRID) [PMID 33961781]; RNF32 (BioGRID) [PMID 21163940]; RNF4 (BioGRID) [PMID 29180619]; RPAP1 (BioGRID) [PMID 33961781]; RPTOR (BioGRID) [PMID 33961781]; SAV1 (BioGRID) [PMID 33961781]; SELENOO (BioGRID) [PMID 33961781]; SEPHS2 (IntAct/BioGRID) [PMID 26186194, 28514442]; SPRED1 (IntAct) [PMID 32814053]; STIL (BioGRID) [PMID 33961781]; STUB1 (BioGRID) [PMID 33961781]; SUV39H1 (IntAct/BioGRID) [PMID 23455924]; TAF6L (BioGRID) [PMID 33961781]; TANGO6 (BioGRID) [PMID 33961781]; TCP1 (BioGRID) [PMID 33961781].
LOXL4 interacts with THSD4 (BioGRID) [PMID 33961781]; TRIM32 (BioGRID) [PMID 33961781]; TRIM33 (BioGRID) [PMID 33961781]; TRIP13 (IntAct/BioGRID/HPRD) [PMID 16189514, 19060904, 25416956]; TUBA1B (BioGRID) [PMID 33961781]; TUBA1C (BioGRID) [PMID 33961781]; TUBA4A (BioGRID) [PMID 33961781]; TUBB (BioGRID) [PMID 33961781]; TUBB8 (BioGRID) [PMID 33961781]; TUBGCP6 (BioGRID) [PMID 33961781]; USP34 (BioGRID) [PMID 33961781]; UTP18 (BioGRID) [PMID 33961781]; VWA5B2 (BioGRID) [PMID 33961781]; WDR59 (BioGRID) [PMID 33961781]; WDR6 (BioGRID) [PMID 33961781]; WFS1 (IntAct) [PMID 32814053]; ZG16B (BioGRID) [PMID 33961781]; ZNF195 (BioGRID) [PMID 33961781]; ZNF609 (BioGRID) [PMID 33961781].